chr5 55170532 55172353
Homo sapiens, miEAA, miRBase Cluster precursor

microRNAs (3):
hsa-mir-449a, hsa-mir-449b, hsa-mir-449c
